Atf1
Mus musculus (genes given as human orthologs), Harmonizome dataset JASPAR Predicted Mouse Transcription Factor Targets 2025

activating transcription factor 1. This gene encodes an activating transcription factor, which belongs to the ATF subfamily and bZIP (basic-region leucine zipper) family. It influences cellular physiologic processes by regulating the expression of downstream target genes, which are related to growth, survival, and other cellular activities. This protein is phosphorylated at serine 63 in its kinase-inducible domain by serine/threonine kinases, cAMP-dependent protein kinase A, calmodulin-dependent protein kinase I/II, mitogen- and stress-activated protein kinase and cyclin-dependent kinase 3 (cdk-3). Its phosphorylation enhances its transactivation and transcriptional activities, and enhances cell transformation. Fusion of this gene and FUS on chromosome 16 or EWSR1 on chromosome 22 induced by translocation generates chimeric proteins in angiomatoid fibrous histiocytoma and clear cell sarcoma. This gene has a pseudogene on chromosome 6. [provided by RefSeq, Aug 2010] (NCBI Entrez Gene Database, 466)

Link: https://ncbi.nlm.nih.gov/gene/11908
Set type: transcription factor
Association: target gene-transcription factor associations predicted using known transcription factor binding site motifs
Measurement: association by computational motif search

Genes (296):
SPIN2B, SYCP3, VN1R5, DEFA6, PRAMEF7, PRL, SSX4B, OR4C15, KLK1, ZNF429, OR14C36, MSANTD5, BPIFB2, SERPINB9, OR4A16, ALYREF, CWC22, ZNF34, GBP6, H2AL3, GSDMC, SERPINA3, EIF1AY, NLGN4Y, CSTA,
OR10A3, OR5AN1, OR5P2, MAGEB6, HSD3B1, HOXA11, KLRC1, OR2AG2, OR8G5, KRTAP4-3, CLDN34, LILRB5, ZNF845, ATG12, AP3S1, ASMT, RBMY1D, CYCS, ADRB2, S100A9, IFT20, TNFAIP1, SIK3, PAFAH1B2, GZMB,
ISCA1, OR51V1, OR8K3, SLC22A9, KRTAP10-11, BCL2A1, OR9I1, FAM9B, IFNA7, OR2A14, ENTPD4, NR4A3, PKN1, CSF2RA, ARL2, H2BC13, DNAJB2, OR2AK2, TULP4, STX6, DOK7, NLRP4, HABP4, SLC20A2, KDELR2,
CHORDC1, CERS1, CHIA, COX6B1, POTEA, H4C15, SPATA31F1, ACSM2B, TAS2R10, CRISP1, OR5T2, CD83, SPOP, TAS2R14, TCL1B, SRP54, TEX13D, CSNK1G2, NOP53, NUP133, TEAD1, FAM76B, DDX42, COQ7, ZNF724,
USP2, ZFAND2A, SREBF2, DNAJB7, ZFAND2B, TINF2, TMC2, PLIN4, IFT172, GTPBP10, MED20, KBTBD3, RANBP2, AFG2A, SULT4A1, TNFRSF10D, MED31, TBC1D15, SENP2, OR52N2, PPIL4, GINM1, ZNF593, MECR, WDCP,
EPRS1, RNF40, GRB2, SNAPC2, UBE2B, SPINK9, TRMT10A, NRL, CLCN3, NAT8, SAMD12, BRAF, RBM18, RAP2A, ZNF367, STS, TAF1L, TRIM26, OGT, CDC26, SKIC8, H2AC4, BATF, TRA2A, CCDC47,
EIF4A1, DAD1, ABHD4, EEF2, NOLC1, ZNF536, LARP7, KICS2, CUEDC2, LEKR1, CMIP, MAP1LC3A, IKBKB, SDHB, SCTR, LMTK2, DDX23, MAGOHB, SLC30A6, OXSR1, AKR1B10, UBE3C, MAGEA10, DNAJA2, ERVFRD-1,
FAM91A1, PLPP6, TM4SF4, HSPA5, TMEM147, NDUFA2, CENPE, KPNA2, SMIM19, SMIM10L3, FAM220A, SNRNP27, R3HDM1, ZC3H4, JMY, KLHL15, FFAR3, ATRIP, EMD, CEBPB, MAPDA, LCMT2, PRDX5, CAVIN4, VPS37B,
NOP58, REEP1, SEMG2, CCDC136, PICALM, MVK, MMAB, RIPK2, CH25H, NXT2, ZIK1, MOGAT1, FAM120A, SH3GL1, SHISA6, WDR35, TMPRSS2, GLS2, ZRANB1, FAHD1, DHRS7B, RILPL2, BLTP1, MLXIPL, ZBTB8A,
ALKBH3, FOXS1, TIMP3, APH1B, ABHD10, TRNT1, ODAPH, RTL8C, MAFK, MIA3, COX7A2L, PNPO, WAC, RBM14-RBM4, OR4X2, MCM7, MEPE, SERPINB3, GSTM1, SIVA1, OR5H15, HOMEZ, SH3D19, GBP4, OR4B1,
OR7A17, ERMARD, GZMK, DYNLT2, PPT1, TMCO1, KCTD16, UMAD1, RPA3, CYSRT1, EIF3D, FAM90A19, ZNF233, GPX2, PCDHB4, CES2, BUB1, MRGPRX1, ATP13A3, IP6K1, OR4C11, CES1, ZNF219, CCDC25, IFNG,
TAF11, ANKS1A, OR5D18, ETV2, OR3A1, FMO4, CLEC1B, TRIM39, ZNF791, OR7G2, NHLRC3, TYR, GKN1, SIRPB1, RAB7B, OR6C70, ADIPOR1, PHF11, CD40LG, REG1B, ALDH3B2
